Organism: Mus musculus
Source: miEAA, miRTarBase mature

microRNAs (1):
mmu-miR-340-5p

microRNA set: Pank2
